Organism: Homo sapiens
Source: miEAA, miRPathDB GO Biological process mature

microRNAs (20):
- hsa-miR-103a-3p
- hsa-miR-1296-5p
- hsa-miR-144-5p
- hsa-miR-149-5p
- hsa-miR-15a-5p
- hsa-miR-16-5p
- hsa-miR-181a-5p
- hsa-miR-192-5p
- hsa-miR-193b-3p
- hsa-miR-199a-5p
- hsa-miR-19b-3p
- hsa-miR-21-5p
- hsa-miR-215-5p
- hsa-miR-221-3p
- hsa-miR-222-3p
- hsa-miR-374c-3p
- hsa-miR-519a-3p
- hsa-miR-519c-3p
- hsa-miR-615-3p
- hsa-miR-92a-3p

microRNA set: microtubule-based process
